# GATA6 (GATA binding protein 6)

Organism: Homo sapiens
Source: ChEA3 tissue library, innate immunity
Content: genes co-expressed with the factor in samples of this tissue

Co-expressed genes (300):
HAND1, NNMT, PITX2, FRMD6, HOXB9, TYRP1, FOXC2, NPNT, HOXC8, TRABD2B, TAGLN, CTHRC1, DSC3, TEK, HSPB8, NPPB, KRT18, BMP2, GKN1, PAPPA, KRT8, BNC1, HOXD11, FDCSP, ACTC1,
BDKRB1, KRT7, JPH2, GDF2, HOXD10, DSP, SYDE1, ARSI, GDF6, ACTA2, LMCD1, AMOTL2, GPR87, VEGFC, TCIM, LRRC32, NID2, NKX2-5, CPZ, MYOCD, CNN1, HAPLN1, CCN1, FOXL1, PRSS35,
ITGA1, KRT19, LRRN4, PEAR1, EGFLAM, WNT2, DLC1, PHLDB2, TPBG, ACTG2, PTHLH, GATA4, HMGA2, NPY, IGFBP7, HOXD13, FSTL3, TFPI2, HOXC9, HOXD9, SLCO2A1, FOXF1, MYL7, CCN4, OSR2,
KDR, TBX3, OXTR, SOD3, VTN, KISS1R, KISS1, ITPKC, PRSS23, EXT1, AQP1, CPA4, SLC22A3, EGFL6, NGF, ANXA8, PENK, HAPLN3, RSPO3, GFPT2, ADAMTS19, LUM, TSPAN8, FBLIM1, WNT1,
SOX17, GBP1P1, NKX3-1, BAMBI, IL27, FAM177A1, HOXC6, PGM5, IL10, RHCG, LHX2, MFGE8, IL15RA, PXDN, SERPINE1, ACOD1, TBX2, SSTR2, ZAN, LOX, EVA1A, PTX3, TNFSF9, KDELR3, CXCL11,
RND1, NOD1, IL7, GBP4, CCN2, SOCS1, CDKN2B, IGF2, CXCL10, MYRF, IGFBP4, RNF19B, FFAR3, ITGA2, PXT1, SAXO1, CHSY3, NCOA7, MAB21L2, MEDAG, ADGRG6, ETV7, CFHR3, CREB3L1, SEMA4C,
ADGRL4, CYP7B1, ANGPTL4, MAGEA2, C11orf96, ERFE, IL11, GPR132, BLACE, GRAMD2B, ATP10A, PANX1, SPSB1, RP11-726G1.1, TMEM200A, SERPINH1, SPATA31E1, GATA5, CLCF1, EFNA1, FSHR, NECTIN2, PML, ANKRD1, APOL2,
APOL1, DKK1, TEAD4, SLAMF7, SHFL, SACK1B, MYL9, CGAS, CDC42EP4, RNF122, DCBLD1, SSUH2, HOXD8, FZD6, GPX8, GBP7, BATF2, GPRC5A, ISG20, IL1RN, TMEM106A, CDC42EP2, PALS1, PDGFRL, GNRH2,
ANTXR2, RGS5, CDH11, FJX1, MT1B, CD40, BLZF1, CFH, DHX58, COLEC10, LAYN, GCH1, N4BP2L1, ADAMTS12, ARL5B, SLAMF1, MUC1, CA13, ARID5A, CCDC80, HIGD2B, IL15, PRDM8, LIMS2, TMEM63B,
LAMC2, RIPK1, TNFAIP1, FERMT1, AFAP1L2, DUSP2, NOCT, FERMT2, RTP4, CEBPD, GBP3, PTGIR, ACOX3, AC004231.7, BMP4, MEFV, RDH14, ZNRF2, SOCS2, NRK, SSTR1, CCDC71L, RIGI, CCL4L2, ABTB2,
C3orf52, OR2I1, NIPAL4, TMPRSS13, GPR17, BPGM, RELA, DNAAF1, IL32, FAM43A, HESX1, COL18A1, SLC25A28, PARVA, TCF7L1, MAGEA2B, AADAC, CFAP99, NEURL3, VPS9D1, MXRA8, CCNJ, HERC6, FZD8, CCL5,
TICAM2, RIPOR3, SLC7A2, ICAM1, CSAG1, FOXD1, KRT8P8, SPINDOC, MASTL, IL6ST, LCN6, GPR42, TNFAIP3, TRAF1, NTF3, SYTL4, RP5-892F13.2, ODAPH, PHF11, MGAM, SPRR2F, FAM186B, COL5A3, TMEM217, C20orf141
